# Myocarditis MP:0001856

Organism: Mus musculus
Source: Enrichr library MGI Mammalian Phenotype Level 4 2024
Set type: genes associated with a phenotype
Resource: http://www.informatics.jax.org/

Genes (11):
Apex1, Bcl6, Chd2, Clu, Dmd, Lpo, Mmp9, Socs1, Tgfb1, Ticam1, Trex1
